Pleural Effusion
Rattus norvegicus, Rat Genome Database disease ontology annotations

Presence of fluid in the pleural cavity resulting from excessive transudation or exudation from the pleural surfaces. It is a sign of disease and not a diagnosis in itself.

Identifier: DOID:9005883
Synonyms: Pleural Effusions
Parent terms: is a pleural disease
Child terms with annotated genes: Malignant Pleural Effusions (4)
Evidence codes: ISO sequence orthology

Genes annotated directly (22):
- Notch1 (notch receptor 1): ISO from ClinVar PMID:16025100
- Tp53 (tumor protein p53): ISO from CTD PMID:37441092
- Gldn (gliomedin): ISO from ClinVar PMID:25741868
- Ace2 (angiotensin converting enzyme 2): ISO PMID:23091417
- Acta1 (actin, alpha 1, skeletal muscle): ISO from ClinVar PMID:25741868
- Tnf (tumor necrosis factor): ISO from CTD PMID:2518282
- Il15 (interleukin 15): ISO PMID:15072171
- Ptpn11 (protein tyrosine phosphatase, non-receptor type 11): ISO from ClinVar PMID:11704759
- Aars2 (alanyl-tRNA synthetase 2, mitochondrial): ISO from ClinVar PMID:21549344
- Zeb2 (zinc finger E-box binding homeobox 2): ISO from ClinVar PMID:16053902
- Dnah11 (dynein, axonemal, heavy chain 11): ISO from ClinVar PMID:25741868
- Neb (nebulin): ISO from ClinVar PMID:25741868
- Rit1 (Ras-like without CAAX 1): ISO from ClinVar PMID:25049390
- Rpl3l (ribosomal protein L3-like): ISO from ClinVar PMID:25741868
- Notch2 (notch receptor 2): ISO from ClinVar PMID:25741868
- Nf2 (NF2, moesin-ezrin-radixin like (MERLIN) tumor suppressor): ISO from CTD PMID:37441092
- Creld1 (CRELD disulfide isomerase 1): ISO from ClinVar PMID:25741868
- Ada (adenosine deaminase): treatment, ISO PMID:25547995
- Unc13d (unc-13 homolog D): ISO from ClinVar PMID:14622600
- Chrna1 (cholinergic receptor nicotinic alpha 1 subunit): ISO from ClinVar PMID:25741868
- Cdkn2a (cyclin-dependent kinase inhibitor 2A): ISO from CTD PMID:37441092
- Ace (angiotensin I converting enzyme): ISO PMID:23091417

Further genes annotated to more specific terms (3):
Il10 Mmp9 Mmp2
